Disease: Megalencephaly-Capillary Malformation-Polymicrogyria Syndrome
Species: Homo sapiens
Database: Rat Genome Database disease ontology annotations
Identifier: DOID:9002647
Synonyms: Macrocephaly-Capillary Malformation; Macrocephaly cutis marmorata telangiectatica congenita; MCAP; MCM; MCMTC; Megalencephaly - Cutis Marmorata Telangiectatica Congenita
Parent terms: is a telangiectasis; is a Macrocephaly; is a Multiple Abnormalities; is a vascular skin disease
Evidence codes: IAGP association of genotype and phenotype

Genes annotated directly (3):
- PIK3CA (phosphatidylinositol-4,5-bisphosphate 3-kinase catalytic subunit alpha): IAGP from ClinVar; IAGP from OMIM; IAGP from ClinVar PMID:15016963; 18 more
- RIT1 (Ras like without CAAX 1): IAGP from ClinVar PMID:24469055
- PIK3R1 (phosphoinositide-3-kinase regulatory subunit 1): IAGP from ClinVar; IAGP from ClinVar PMID:19915146; IAGP from ClinVar PMID:20713702
